# protein K29-linked ubiquitination

Organism: Caenorhabditis elegans
Source: Gene Ontology annotations
Aspect: biological process
Evidence codes: IDA direct assay

A protein ubiquitination process in which a polymer of ubiquitin, formed by linkages between lysine residues at position 29 of the ubiquitin monomers, is added to a protein. K29-linked ubiquitination targets the substrate protein for degradation.

Genes annotated directly (1):
- ufd-2 (Ubiquitin conjugation factor E4 ufd-2): involved in, IDA PMID:27669035

Identifier: GO:0035519
Synonyms: protein K29-linked polyubiquitination
Parent terms: is a protein polyubiquitination
